Organism: Mus musculus
Source: Rat Genome Database Pathway Ontology annotations
Evidence codes: ISO sequence orthology; TAS traceable author statement

Genes annotated directly (4):
- Rpe (ribulose-5-phosphate-3-epimerase): ISO PMID:12721358
- Rpia (ribose 5-phosphate isomerase A): ISO PMID:12721358
- Taldo1 (transaldolase 1): ISO PMID:12721358; ISO PMID:8477719
- Tkt (transketolase): TAS PMID:9924800; ISO PMID:12721358; ISO PMID:16116031

Pathway: pentose phosphate pathway - non-oxidative phase
The non-oxidative (circular) phase of the pentose phosphate pathway involves conversion of ribulose-5-phosphate to ribose-5-phosphate, important in the synthesis of nucleotides and nucleic acids, or of 3 or 6 carbon sugars.
Identifier: PW:0000574
Parent terms: part of pentose phosphate pathway
